Disease: Van Maldergem syndrome 2
Species: Rattus norvegicus
Database: Rat Genome Database disease ontology annotations
Description: A Van Malergem syndrome that has material basis in homozygous or compound heterozygous mutation in the FAT4 gene on chromosome 4q28.
Identifier: DOID:0080586
Synonyms: VMLDS2
Parent terms: is a Van Maldergem syndrome
Evidence codes: ISO sequence orthology

Genes annotated directly (2):
- Bcl10 (BCL10, immune signaling adaptor): ISO from ClinVar PMID:25741868
- Fat4 (FAT atypical cadherin 4): ISO from OMIM; ISO from ClinVar PMID:24056717
